# response to redox state

Organism: Danio rerio
Source: ZFIN single-gene phenotypes, by affected structure or process
Aspect: biological process

Any process that results in a change in state or activity of a cell or an organism (in terms of movement, secretion, enzyme production, gene expression, etc.) as a result of a stimulus indicating redox state. Redox state refers to the balance of oxidized versus reduced forms of electron donors and acceptors in an organelle, cell or organ; plastoquinone, glutathione (GSH/GSSG), and nicotinamide nucleotides (NAD+/NADH and NADP+/NADPH) are among the most important.

Genes whose perturbation gives this phenotype (1):
- hbs1l (HBS1 like translational GTPase): (disrupted) hbs1l<vbc10/vbc10> ZDB-PUB-210220-11

Identifier: GO:0051775
Synonyms: redox signal response
Parent terms: is a response to stimulus
